PFOCR Pathway Figure Associations 2024
Organism: Homo sapiens
Source: Harmonizome
Sets of genes/proteins extracted from pathway figures in research publications using optical character recognition, updated for 2024

PMC2821718__F3: GSK3B, IL17RC, IRF3, MYD88, TRAF3, TRAF6
  Structure and signalling in the IL-17 receptor superfamily (Pathway Figure Optical Character Recognition, )
PMC321618__F7: IL1B, PLG, RHO, TH
  Statins and bacterial infection: model illustrating the effects of statins on S. enterica serovar Typhimurium infection (Pathway Figure Optical Character Recognition, )
PMC3241604__F7: IRAK1, IRAK4, MYD88, TLR4, TRAF6
  Proposed MAPK pathways and their inhibitors involved in EVT dysfunction during an inflammatory state (Pathway Figure Optical Character Recognition, )
PMC2724309__F2: CYP11A1, STAR, TSPO
  Steroidogenesis pathway: Steroids are in bold; enzymes and cholesterol transport proteins are in italics (Pathway Figure Optical Character Recognition, )
PMC2698936__F2: GRB2, IGF1R, SRC
  Integrins in Lens Development and Disease (Pathway Figure Optical Character Recognition, )
PMC2955882__F4: ADO, AR, CFTR
  ENaC and ASL volume regulation (Pathway Figure Optical Character Recognition, )
PMC3236209__F6: ACY1, ERF, LOX, MYB
  Transcriptome Analysis of H2O2-Treated Wheat Seedlings Reveals a H2O2-Responsive Fatty Acid Desaturase Gene Participating in Powdery Mildew Resistance (Pathway Figure Optical Character Recognition, )
PMC3159954__F3: ISG15, RBX1, TRIM22, UBR2
  Antiretroviral Therapy Down-regulates Innate Antiviral Response Genes in Patients with AIDS in Sub-Saharan Africa (Pathway Figure Optical Character Recognition, )
PMC2735908__F8: DCT, OSR1, PDK2, SGK1, WNK1, WNK4
  Aldosterone mediates activation of the thiazide-sensitive Na-Cl cotransporter through an SGK1 and WNK4 signaling pathway (Pathway Figure Optical Character Recognition, )
PMC3062054__F4: BCR, EGFR, KIT, PDK1
  Roles for Growth Factors in Cancer Progression (Pathway Figure Optical Character Recognition, )
PMC3137149__F1: DEPTOR, MTOR, RHEB, TSC1, TSC2
  Simplified model of the tuberous sclerosis complex signaling pathway (Pathway Figure Optical Character Recognition, )
PMC2886153__F1: NPC1, NPC2, SCAP
  Schematic representation of the intracellular cholesterol transport pathway (Pathway Figure Optical Character Recognition, )
PMC3094203__F3: CD163, CD36, IL10, IL4
  Peroxisome proliferator-activated receptor G (PPARG) is a ligand-activated nuclear receptor with potent anti-inflammatory properties that modulates the immune inflammatory response (Pathway Figure Optical Character Recognition, )
PMC2821476__F3: FADD, ITCH, TRADD, TRAF2
  TNFA induced signaling (Pathway Figure Optical Character Recognition, )
PMC3078731__F3: MDM2, PTEN, RHO
  Central prostate cancer-related processes and their miRNA-mediated regulation (Pathway Figure Optical Character Recognition, )
PMC3175563__F6: EGF, EGFR, HBEGF, TGFA
  Proposed mechanism of mechanical stress-induced activation of EGFR pathway in murine tracheal epithelial cells (Pathway Figure Optical Character Recognition, )
PMC2785525__F2: APC, ICAM1, VCAM1
  Cytoprotective APC pathway (Pathway Figure Optical Character Recognition, )
PMC3069928__F1: IGF1, IGF2, IGFBP3, IRS1, PDK1
  Biological actions of IGF-1 are mediated by IGF-1R and modulated by IGFBPs (Pathway Figure Optical Character Recognition, )
PMC3013041__F5: ELF4, ELK4, GSK3B, JUNB, JUND, TF
  Relationship between transcription factors and their regulatory factors (Pathway Figure Optical Character Recognition, )
PMC3004842__F2: CIT, CS, EDA, MAL
  Flux-sum intensity in Z (Pathway Figure Optical Character Recognition, )
PMC2849853__F5: AGRP, ARC, MC4R, NPY
  Regulation of the Hypothalamic Thyrotropin Releasing Hormone (TRH) Neuron by Neuronal and Peripheral Inputs (Pathway Figure Optical Character Recognition, )
PMC2989866__F2: C3, C5, CD59, CR1, FH
  The Regulation of the CNS Innate Immune Response Is Vital for the Restoration of Tissue Homeostasis (Repair) after Acute Brain Injury: A Brief Review. (Pathway Figure Optical Character Recognition, )
PMC3195649__F2: PDK1, PTEN, RHEB
  Targeted therapies for breast cancer (Pathway Figure Optical Character Recognition, )
PMC2990064__F4: BAX, BCL2, CDC25C
  Modeling Dose-response at Low Dose: A Systems Biology Approach for Ionization Radiation. (Pathway Figure Optical Character Recognition, )
PMC3248170__F1: ARAF, BRAF, IGF1R, KRAS, PDGFRB
  Therapeutic Strategies to Overcome Acquired Resistance to BRAF or MEK Inhibitors in BRAF Mutant Cancers (Pathway Figure Optical Character Recognition, )
PMC2957472__F3: APC, CDH1, CTNNB1, GSK3B, LRP5, LRP6
  Helicobacter pylori: gastric cancer and beyond (Pathway Figure Optical Character Recognition, )
PMC2933174__F6: BCL2, EGF, MTOR
  Model depicting a novel mechanism by which cetuximab induces autophagy (Pathway Figure Optical Character Recognition, )
PMC3185015__F9: CTNNB1, FGF9, NANOS2, RSPO1
  RSPO1/Beta-Catenin Signaling Pathway Regulates Oogonia Differentiation and Entry into Meiosis in the Mouse Fetal Ovary (Pathway Figure Optical Character Recognition, )
PMC3036164__F8: EDN1, EDNRA, EDNRB, HAND2
  Alcama mediates Edn1 signaling during zebrafish cartilage morphogenesis (Pathway Figure Optical Character Recognition, )
PMC3197364__F6: PAK1, PBK, SKI, TNF
  Hypothesized mechanisms for sphingolipids in cardioprotective signaling in response to ischemia or hypoxia (Pathway Figure Optical Character Recognition, )
